# SN-001

Organism: Homo sapiens
Source: Probes & Drugs

Targets (8):
- ALDH1A1 (aldehyde dehydrogenase 1 family member A1): biochemical pActivity 4.6
- FFP: biochemical pActivity 5.05
- HPGD (15-hydroxyprostaglandin dehydrogenase): biochemical pActivity 4.55
- KDM4E (lysine demethylase 4E): biochemical pActivity 4.45
- KMT2A (lysine methyltransferase 2A): biochemical pActivity 4.85
- LMNA (lamin A/C): biochemical pActivity 5.5
- MAPT (microtubule associated protein tau): biochemical pActivity 5.45
- RORC (RAR related orphan receptor C): biochemical pActivity 5.55
